Organism: Rattus norvegicus
Source: Gene Ontology annotations
Aspect: molecular function
Evidence codes: ISS sequence or structural similarity

Genes annotated directly (1):
- Dcph1 (damage control phosphatase 1): enables, ISS

GO term: protein-glutamate O-methyltransferase activity
Catalysis of the reaction: S-adenosyl-L-methionine + protein L-glutamate = S-adenosyl-L-homocysteine + protein L-glutamate 5-methyl ester; this reaction is the methylation of peptidyl-L-glutamate to form peptidyl-L-glutamate 5-methyl ester.
Identifier: GO:0008983
Synonyms: protein glutamate O-methylase activity; protein glutamate O-methyltransferase activity
Parent terms: is a S-adenosylmethionine-dependent methyltransferase activity; is a protein carboxyl O-methyltransferase activity
